ZNF84 (Homo sapiens): relations recorded in curated interaction databases

ZNF84 interacts with CUL3 (BioGRID) [PMID 35563538]; HNRNPL (BioGRID) [PMID 28611215]; HSF2BP (IntAct/BioGRID) [PMID 32296183]; LMO1 (IntAct/BioGRID) [PMID 32296183]; LMO3 (IntAct/BioGRID) [PMID 32296183]; NOP2 (IntAct/BioGRID) [PMID 30021884]; PRKN (BioGRID) [PMID 35256949]; RHOU (BioGRID) [PMID 26598620]; SPANXN2 (IntAct/BioGRID) [PMID 32296183]; TRIM28 (IntAct/BioGRID) [PMID 28514442, 33961781]; WDR4 (IntAct) [PMID 35914814].